# TG(15:0/20:4(8Z,11Z,14Z,17Z)/20:4(5Z,8Z,11Z,14Z))

Organism: Homo sapiens
Source: Harmonizome dataset HMDB Metabolites of Enzymes
Set type: metabolite
Association: protein-metabolite associations by manual literature curation
Measurement: association by literature curation

Genes (34):
- APOA1 (apolipoprotein A1)
- APOA4 (apolipoprotein A4)
- APOA5 (apolipoprotein A5)
- APOB (apolipoprotein B)
- APOC3 (apolipoprotein C3)
- APOE (apolipoprotein E)
- CD36 (CD36 molecule (CD36 blood group))
- CEL (carboxyl ester lipase)
- CES1 (carboxylesterase 1)
- CETP (cholesteryl ester transfer protein)
- CPT1A (carnitine palmitoyltransferase 1A)
- CPT1B (carnitine palmitoyltransferase 1B)
- CPT2 (carnitine palmitoyltransferase 2)
- DGAT1 (diacylglycerol O-acyltransferase 1)
- DGAT2 (diacylglycerol O-acyltransferase 2)
- LIPA (lipase A, lysosomal acid type)
- LIPC (lipase C, hepatic type)
- LIPE (lipase E, hormone sensitive type)
- LIPF (lipase F, gastric type)
- LIPG (lipase G, endothelial type)
- LPL (lipoprotein lipase)
- MGLL (monoglyceride lipase)
- MOGAT1 (monoacylglycerol O-acyltransferase 1)
- MOGAT2 (monoacylglycerol O-acyltransferase 2)
- MOGAT3 (monoacylglycerol O-acyltransferase 3)
- MTTP (microsomal triglyceride transfer protein)
- P4HB (prolyl 4-hydroxylase subunit beta)
- PLB1 (phospholipase B1)
- PNLIP (pancreatic lipase)
- PNLIPRP1 (pancreatic lipase related protein 1)
- PNLIPRP2 (pancreatic lipase related protein 2 (gene/pseudogene))
- PNPLA3 (patatin like domain 3, 1-acylglycerol-3-phosphate O-acyltransferase)
- PNPLA4 (patatin like domain 4, phospholipase and triacylglycerol lipase)
- SLC27A1 (solute carrier family 27 member 1)

Link: http://www.hmdb.ca/metabolites/HMDB43703
